Relations of Homo sapiens ZFYVE21 in curated interaction databases, through Pathway Commons

ZFYVE21 interacts with ACY1 (BioGRID) [PMID 35831314]; AFG2A (BioGRID) [PMID 20890123]; AGTRAP (IntAct/BioGRID) [PMID 25416956]; ALPG (BioGRID) [PMID 20890123]; ANAPC7 (BioGRID) [PMID 20890123]; ARL6IP1 (IntAct/BioGRID) [PMID 25416956, 32296183]; ATAD3A (BioGRID) [PMID 20890123]; ATF1 (BioGRID) [PMID 20890123]; CAND1 (BioGRID) [PMID 20890123]; CAPN2 (BioGRID) [PMID 20890123]; CARS1 (BioGRID) [PMID 35831314]; CHTF18 (BioGRID) [PMID 20890123]; CMTM4 (IntAct/BioGRID) [PMID 32296183]; DDX1 (BioGRID) [PMID 20890123]; DDX17 (BioGRID) [PMID 20890123]; DDX3X (BioGRID) [PMID 20890123]; DDX5 (BioGRID) [PMID 20890123]; EGFR (BioGRID) [PMID 28065597]; EWSR1 (BioGRID) [PMID 20890123]; FBXO7 (BioGRID) [PMID 27503909]; FUS (BioGRID) [PMID 20890123]; HLA-A (IntAct) [PMID 32814053]; HNRNPH1 (BioGRID) [PMID 20890123]; HNRNPK (BioGRID) [PMID 20890123]; HNRNPM (BioGRID) [PMID 20890123].
ZFYVE21 interacts with HNRNPU (BioGRID) [PMID 20890123]; HSP90AA1 (BioGRID) [PMID 20890123]; HSP90AB1 (BioGRID) [PMID 20890123]; HSPA5 (BioGRID) [PMID 20890123]; HSPA6 (BioGRID) [PMID 20890123]; HSPA8 (BioGRID) [PMID 20890123]; IPO9 (BioGRID) [PMID 20890123]; KAT5 (IntAct) [PMID 32814053]; KRT31 (IntAct/BioGRID) [PMID 25416956]; KRT38 (IntAct/BioGRID) [PMID 25416956]; KRT40 (IntAct/BioGRID) [PMID 25416956]; KRTAP10-3 (BioGRID) [PMID 25416956]; KRTAP10-5 (IntAct/BioGRID) [PMID 25416956]; KRTAP10-8 (IntAct/BioGRID) [PMID 25416956]; KRTAP5-9 (IntAct/BioGRID) [PMID 25416956]; LMNA (BioGRID) [PMID 20890123]; LMO3 (IntAct) [PMID 32814053]; MATR3 (BioGRID) [PMID 20890123]; MID2 (IntAct/BioGRID) [PMID 25416956]; MTUS2 (IntAct/BioGRID) [PMID 25416956]; MYC (IntAct/BioGRID) [PMID 26496610]; MYH10 (BioGRID) [PMID 20890123]; MYH14 (BioGRID) [PMID 20890123]; MYH9 (BioGRID) [PMID 20890123]; NOTCH2NLA (IntAct/BioGRID) [PMID 25416956].
ZFYVE21 interacts with NSUN2 (BioGRID) [PMID 20890123]; NUMA1 (BioGRID) [PMID 20890123]; OSMR (BioGRID) [PMID 33961781]; PABPC1 (BioGRID) [PMID 20890123]; PABPC4 (BioGRID) [PMID 20890123]; PDE4DIP (IntAct/BioGRID) [PMID 25416956]; PKP3 (BioGRID) [PMID 20890123]; PRKCA (IntAct) [PMID 32814053]; PSMC1 (BioGRID) [PMID 20890123]; PTK2 (BioGRID) [PMID 20890123]; RABAC1 (IntAct/BioGRID) [PMID 25416956, 32296183]; REEP6 (IntAct/BioGRID) [PMID 25416956, 32296183]; RTN4 (IntAct/BioGRID) [PMID 25416956]; SERBP1 (BioGRID) [PMID 20890123]; SERPINB8 (BioGRID) [PMID 35831314]; SETDB1 (IntAct) [PMID 32814053]; SFPQ (BioGRID) [PMID 20890123]; SIAH1 (IntAct/BioGRID) [PMID 25416956]; SMIM5 (IntAct/BioGRID) [PMID 32296183]; SNX9 (BioGRID) [PMID 20890123]; TAF15 (BioGRID) [PMID 20890123]; TCP1 (BioGRID) [PMID 20890123]; TRAF1 (IntAct/BioGRID) [PMID 25416956]; TRAP1 (BioGRID) [PMID 20890123]; TRIM27 (IntAct/BioGRID) [PMID 25416956].
ZFYVE21 interacts with TUBA1B (BioGRID) [PMID 20890123]; TUBB (BioGRID) [PMID 20890123]; TUBB3 (BioGRID) [PMID 20890123]; TYMS (BioGRID) [PMID 22939629]; VAT1 (BioGRID) [PMID 22939629]; VIM (BioGRID) [PMID 20890123]; VMA21 (BioGRID) [PMID 26496610]; YIF1A (IntAct/BioGRID) [PMID 32296183]; YWHAG (IntAct) [PMID 32814053]; ZFP36L2 (BioGRID) [PMID 29449217]; ZRANB1 (BioGRID) [PMID 35944360]; ZSCAN26 (IntAct/BioGRID) [PMID 26496610].